Disease: cholelithiasis
Species: Xenopus tropicalis
Database: Alliance of Genome Resources disease annotations
Description: Presence or formation of GALLSTONES in the BILIARY TRACT, usually in the gallbladder (CHOLECYSTOLITHIASIS) or the common bile duct (CHOLEDOCHOLITHIASIS).
Identifier: DOID:10211
Synonyms: Cholelithiases
Parent terms: is a gallbladder disease; is a biliary tract disease
Child terms with annotated genes: cholecystolithiasis (4); Gallstones (1)
Evidence codes: IEA electronic annotation

Associated genes (7):
- LOC116406461 (UDP-glucuronosyltransferase 1-1-like): implicated via orthology, IEA based on UGT1A1 (Hsa)
- cckar (cholecystokinin A receptor): marker via orthology, IEA based on CCKAR (Hsa)
- apoe (apolipoprotein E): implicated via orthology, IEA based on APOE (Hsa)
- ugt1a1 (UDP glucuronosyltransferase 1 family, polypeptide A1): implicated via orthology, IEA based on UGT1A1 (Hsa)
- smad4 (SMAD family member 4): marker via orthology, IEA based on SMAD4 (Hsa)
- cyp17a1 (cytochrome P450 family 17 subfamily A member 1): implicated via orthology, IEA based on CYP17A1 (Hsa)
- cftr (cystic fibrosis transmembrane conductance regulator): marker via orthology, IEA based on CFTR (Hsa)

Further genes annotated to more specific terms (2):
pla2g2d, pot1
